Gene list: Bone dysplasia corpus callosum agenesis
Species: Homo sapiens
Database: Enrichr library Rare Diseases GeneRIF Gene Lists
Set type: genes associated with a disease
Resource: https://www.ncbi.nlm.nih.gov/gene/about-generif

Genes (15):
- CPLANE1 (ciliogenesis and planar polarity effector complex subunit 1)
- GLI3 (GLI family zinc finger 3)
- IFNL3 (interferon lambda 3)
- IHH (Indian hedgehog signaling molecule)
- IL23R (interleukin 23 receptor)
- KAT6B (lysine acetyltransferase 6B)
- MED12 (mediator complex subunit 12)
- OFD1 (OFD1 centriole and centriolar satellite protein)
- PNKP (polynucleotide kinase 3'-phosphatase)
- RNU4ATAC (RNA, U4atac small nuclear)
- SHOX (SHOX homeobox)
- SMO (smoothened, frizzled class receptor)
- SOX3 (SRY-box transcription factor 3)
- WDR4 (WDR4 tRNA N7-guanosine methyltransferase non-catalytic subunit)
- ZSWIM6 (zinc finger SWIM-type containing 6)
